Transcription factor: LCOR (ligand dependent nuclear receptor corepressor)
Species: Homo sapiens
Database: TransmiR v3, ChIP-seq

Level 1: binding at a predicted promoter (57):
- hsa-mir-603
- hsa-mir-7703
- hsa-mir-146a
- hsa-mir-885
- hsa-mir-4520-2
- hsa-mir-1302-3
- hsa-mir-101-1
- hsa-mir-608
- hsa-mir-7704
- hsa-mir-3150b
- hsa-mir-103a-2
- hsa-mir-12124
- hsa-mir-4726
- hsa-mir-7-3
- hsa-mir-4745
- hsa-mir-5787
- hsa-mir-3671
- hsa-mir-9986
- hsa-mir-149
- hsa-mir-564
- hsa-mir-4678
- hsa-mir-12121
- hsa-mir-153-2
- hsa-mir-12136
- hsa-mir-5707
- hsa-mir-7161
- hsa-mir-6859-2
- hsa-mir-4437
- hsa-mir-606
- hsa-mir-4503
- hsa-mir-455
- hsa-mir-4785
- hsa-mir-6775
- hsa-mir-617
- hsa-mir-101-2
- hsa-mir-595
- hsa-mir-11401
- hsa-mir-153-1
- hsa-mir-6814
- hsa-mir-107
- hsa-mir-1301
- hsa-mir-4660
- hsa-mir-618
- hsa-mir-582
- hsa-mir-6753
- hsa-mir-6772
- hsa-mir-3142
- hsa-mir-9898
- hsa-mir-5093
- hsa-mir-1302-10
- hsa-mir-4795
- hsa-mir-3680-2
- hsa-mir-1284
- hsa-mir-3145
- hsa-mir-6513
- hsa-mir-4793
- hsa-mir-4734

Level 2: binding at a promoter supported by high-throughput data (48):
hsa-mir-1303, hsa-mir-3189, hsa-mir-7111, hsa-mir-6070, hsa-mir-4721, hsa-mir-6766, hsa-mir-499a, hsa-mir-4485, hsa-mir-148a, hsa-mir-1278, hsa-mir-30d, hsa-mir-6843, hsa-mir-548o-2, hsa-mir-3115, hsa-mir-6827, hsa-mir-4506, hsa-mir-6816, hsa-mir-4727, hsa-mir-3150a, hsa-mir-5697, hsa-mir-3662, hsa-mir-548f-2, hsa-mir-6859-3, hsa-mir-3128, hsa-mir-548a-3,
hsa-mir-4744, hsa-mir-375, hsa-mir-762, hsa-mir-4707, hsa-mir-1236, hsa-mir-6884, hsa-mir-4448, hsa-mir-593, hsa-mir-3651, hsa-mir-1253, hsa-mir-6878, hsa-mir-5094, hsa-mir-6512, hsa-mir-636, hsa-mir-5009, hsa-mir-5001, hsa-mir-591, hsa-mir-4644, hsa-mir-4287, hsa-mir-5091, hsa-mir-6516, hsa-mir-6125, hsa-mir-30b
